Organism: Homo sapiens
Source: Harmonizome dataset NURSA Protein Complexes
Set type: protein complex
Association: protein-protein complex associations by identification of protein in complex recovered using IP-MS
Measurement: protein complex by immuno-precipitation followed by mass spectrometry

Genes (281):
ACTB, ACTC1, ACTG1, ACTG2, ACTL6A, AHSA1, AIP, ALDOA, ANLN, ANXA2, API5, ARFGAP2, ARHGAP17, ARHGEF2, ATR, BARD1, BCL9L, BRAP, C4B, CAND1, CAPG, CARD14, CCAR1, CCAR2, CCT2,
CCT3, CCT4, CCT5, CCT7, CCT8, CD2BP2, CDC7, CHD5, CHD8, CKAP5, CLASP1, CLASP2, CLTC, CLTCL1, CNN2, CNOT1, CNOT10, CNOT3, COPZ1, CPSF6, CSE1L, CSTA, CSTF2T, CSTF3, CUX1,
DCD, DDB1, DDX17, DDX19A, DDX39A, DDX3X, DDX3Y, DDX42, DDX46, DDX5, DIAPH3, DIDO1, DLST, DNAJA1, DNM1L, DNM2, DNM3, DPF2, DRG1, DSP, ECT2, EEA1, EEF1A1, EEF1A2, EEF1D,
EFTUD2, EIF3G, EIF4A1, EIF4A2, EIF4A3, EIF4G1, ELF1, ELOC, ENO1, EPPK1, EWSR1, FASN, FEN1, FIP1L1, FUBP1, GAPDH, GAPVD1, GATAD2A, GATAD2B, GCN1, GPHN, GTF2I, GTF3C1, GUSB, HCFC1,
HDAC1, HDAC2, HDGF, HDLBP, HEATR5A, HELLS, HLTF, HNRNPAB, HNRNPD, HNRNPF, HNRNPK, HNRNPM, HNRNPU, HSP90AA1, HSP90AB1, HSPA1B, HSPA1L, HSPA2, HSPA5, HSPA6, HSPA8, HSPD1, INTS1, IPO5, IPO9,
IQGAP1, KATNIP, KCTD20, KHDRBS1, KHSRP, KIF11, KIF23, KIF2C, KIFC1, KPNA1, KPNA2, KPNB1, LDLRAP1, LMNA, LRRC40, MAD1L1, MAGED2, MAP2K1, MAP2K2, MAP3K1, MATR3, MED16, MED17, MKI67, MLH1,
MRE11, MSH2, MSH6, MTA2, NACA, NDRG1, NELFB, NIBAN2, NONO, NPM1, NR2F6, NUMA1, NUP153, NUP93, NUP98, OGT, OTUD4, PARP1, PBRM1, PCBP1, PCBP2, PCMTD1, PDCD10, PDHX, PDS5A,
PDXDC1, PFKM, PFKP, PGK1, PHGDH, PLIN3, PLOD1, PNO1, POLR1A, POLR1C, POLR3E, PPM1G, PPP5C, PRPF8, PSMC6, PSMD11, PTBP1, PTBP2, QKI, RACGAP1, RAD50, RANBP2, RANGAP1, RAVER1, RBBP7,
RBM25, RBM39, RFC2, RFC3, RFC4, RFC5, RFX7, RIF1, RPA1, RPRD1B, RPRD2, RPS27A, RRM2, RRN3, RUVBL1, RUVBL2, RXRB, SATB2, SBF1, SCAF8, SCARB1, SEPTIN2, SEPTIN9, SF3B2, SFPQ,
SMARCA4, SMARCA5, SMARCC1, SMARCC2, SMC1A, SMC2, SMC3, SMC4, SNRNP200, SORBS1, SORBS3, SP1, SYMPK, SYNE1, TAF5, TAF6, TANC1, TARDBP, TBL1XR1, TCOF1, TFG, TLE3, TLE5, TOP2A, TOP2B,
TOPBP1, TPR, TPX2, TRIM28, TRIP13, TTK, TUBA1B, TUBA1C, TUBA3E, TUBB, TUBB2A, TUBB4B, TUBB6, TUBB7P, U2AF1, UBA1, UBAP2L, UCHL5, UFD1, WBP11, WDR5, WIZ, WRNIP1, XPO1, XRCC5,
XRCC6, YWHAG, YWHAZ, ZBTB35, ZNF445, ZZZ3

Gene list: BL7111 (SATB2)
